Organism: Mus musculus
Source: Enrichr library TargetScan microRNA 2017
Set type: predicted targets of a microRNA
Resource: http://www.targetscan.org/

Genes (1963):
Hspa12a, Rspo4, KIAA0408, Rad51, Kmo, Nrxn1, Cacul1, Tm9sf3, Amer1, Ankrd44, Map1b, Eogt, Fto, Cbx7, Edem1, Erc1, Naip1, Pdpr, Usp8, Trim26, Jazf1, Arf6, Arid4a, Shank2, Atp8a2,
Rraga, Cfap68, Dusp16, Dnajb2, Pi15, Foxr2, Slc38a1, Ptbp2, Meioc, Sphkap, Eml4, Disc1, Fam199x, Rnf139, Ttll3, Fen1, Actn1, Slc25a27, Bltp3a, Slc44a1, Ppm1f, Rbm18, Tyw5, Hic2, Scn1a,
Tanc1, Ppp1r8, Mtx3, Drosha, Asb1, Mtdh, Atp2b1, Rcan2, Sh3d19, C18ORF25, Stxbp4, N4bp1, Kcnip4, Smo, Rab5c, Slc6a15, Ttbk1, Mtmr3, Hltf, Cask, Pthlh, Ceacam16, Tdrd7, CT45A3, Cnot8,
C2cd5, Epha3, C9ORF3, Lmtk2, Sfpq, DAZ4, Rbm15b, Nav2, C1galt1, Veph1, Syt9, Cap1, Atrx, Eif3j1, Cylc2, Ifi44l, Hoxa3, Phyh, Tmem167, Sack1a, Pcdhac2, Tmem120b, Fzd8, Dixdc1, Mob1a,
Col4a3, Dclk1, CHRFAM7A, Nsf, C5ORF63, Eya4, Dph3, Zmat3, Ttf2, Arhgap5, Baz1a, Adgrg6, Nhlrc2, WASHC2A, Man2a2, Usp53, Anks1, Creld1, Diras2, Pgp, Pag1, Pappa, Top1, Mtcl1, Sestd1, Nup58,
Epm2a, Lcor, Swap70, Denr, Pcdha10, Plcxd3, Gbe1, Clrn1, Nod1, Sh3pxd2a, Jcad, Ankle2, Mpp7, Numb, Smg1, Leprot, Haus3, Pfdn4, C12ORF73, Epha5, Fgf9, SRSF8, Ccsap, Efhc1, Prkci,
Dcx, Eif2ak3, Cnpy1, Kcnc1, Cdv3, Pcgf2, Ankrd28, Tmem26, Rgr, Ube2d4, Ak4, Rbbp4, Pcdha4, Nampt, Otulin, Raver2, Chrna7, Hspb7, Sox4, Gpc6, Kcnk2, Lrrfip1, Dph6, Slc29a4, Slc12a6,
Dnm1l, Atp7a, Dbt, Phf14, Sox7, Slc18b1, Lrp8, Pm20d2, Lrrc19, Dcaf12, Pcdha6, Pdp1, Lsamp, Rps20, Rpl22, Tmem161b, Sox12, Hdac2, ZNF192P1, Socs6, Eeig2, Arl3, Bpnt2, Lpcat2, Cfap20,
Osbpl10, Tmem127, Otud4, Celf1, Cxcl16, Pja2, Zbtb44, Kpna4, Zfp689, Ttpal, Spo11, Zdhhc15, Relch, Cdsn, C10ORF76, Stx1b, Polr3d, Spint1, Layn, Eif4g2, Zdhhc17, Ranbp9, Ldlrad3, Colgalt1, Pcdha3,
Srd5a3, Acss3, Cxadr, Gprasp3, Ubxn2b, Polh, Mbd4, Adam10, Hexim1, Kcnk10, Fam217b, Dock9, Eif4e3, Tmem268, Lrrc59, C17ORF62, Jam3, Acsl4, G6pc3, Itga6, Ctnnd1, Slc36a2, Pik3c2g, Nudt21, Atg2b,
Frmd3, Cnst, Dnajb7, Cdc27, Cnot7, Ajuba, Pnpla2, Ap2b1, Six1, Cdk6, Sephs1, Pex2, Cbll1, Gcc1, Hipk2, Klhl9, Nabp1, Rem2, Slc12a5, Rit1, Insig2, Chtf8, Dld, Dcaf17, Uso1,
Vhl, Agtr1a, Rgs16, Set, TTC30A, Lmbrd2, Hipk1, Cyth3, Nsun7, Dhx33, Pds5a, Dmrt2, Map2, Bhlhb9, Usf3, Pak5, C8ORF46, Eif1ax, Pacs2, Lifr, Slc9a2, DAZ2, Parva, Synj2bp, Asb10,
Pigm, Fgf20, Gcna, Stk38, Chsy3, Upf3b, Golga3, Tox4, Hps1, Ube2n, Dr1, Snap29, Cldn1, Hbs1l, Mtf2, Shoc2, Smad2, Spon1, Hnrnpc, Hoxb8, Pcdh11x, Irs2, Pm20d1, Creb5, Sepsecs,
Hnrnpa2b1, Clec5a, Fam167b, Actr2, S100pbp, Hnrnpd, Cox15, Gzf1, Vps37a, Reps2, H2az1, ZNF747, Traf6, Sftpa1, Slc39a14, Usp32, Cnot11, Omg, Lrp6, Nptxr, Rnf40, Megf10, Cep44, Zbtb10, Dazl,
Snx18, Mtmr9, Atp11b, Epn3, Itgax, Sybu, Il17d, Nap1l1, Heyl, Atg4b, Cacnb2, Zfp90, Aqp11, Enpp2, Pcdh17, Vipas39, Ca12, Capn6, Anxa4, Gnb1l, Eml6, Gpcpd1, Apba1, Sack1e, ZNF449,
Aff2, Antxr1, Gan, Fnbp4, Hmgb1, Nmt1, Pdxk, LIMS3, Igfn1, Mkrn1, Sox1, Rmnd5a, Ppp1r15b, Rrm2b, Ric8a, Atl2, Arhgap12, Ptp4a1, Trim32, Mea1, Guf1, Bhlhe41, Edar, Cth, Phactr2,
Carnmt1, C16ORF87, Mrpl30, Prlr, Oxct1, Ino80d, Micos10, Ostm1, Strn, Rpp30, Ece2, Trp53inp1, Atmin, Dstn, Ctso, Rest, Thbd, Peak1, Chn2, Mbd1, Cul3, Gpt2, Zdhhc3, Ago4, Abca12,
Ibsp, Mlh3, Pex13, Wipf1, Calml4, Ednrb, Klf3, Otogl, Timp2, Gli2, Maml3, Adarb2, Sema3d, Prrt2, Otub2, Snca, Zdhhc21, Ppp6c, Satb1, Kncn, Osbp, Sgcd, Slc24a1, Pkdcc, Asb4,
Sap30l, Slc10a2, Fam78a, Rack1, Elp4, Elavl2, Sucnr1, Lrrc8a, Bcat1, Cacnb1, Larp4b, Helz, Ap1g1, Map3k2, Pcmtd1, Nufip2, Gcsh, Cbx1, Otud1, Kl, Myo5a, Limk2, Atf7ip2, Thumpd3, Uchl5,
Mib1, Nexmif, Mgarp, Stx17, Ccnj, Gpr17, Creb3l2, Cbl, Csrnp2, Dmtf1, Stk4, CT45A2, CCL16, Ctnnd2, Scrn1, Fnip1, Champ1, Stc1, Tmprss11b, Ankrd6, Akap6, Mblac2, Snx6, Clmn, Gulp1,
Qki, Scoc, Angptl7, Brca2, Asf1b, Gse1, Card6, Lpxn, Krtap24-1, Phf13, Sytl5, Tmem121b, C17ORF75, Tspan2, Pbk, Slc19a2, Sort1, Gabrb2, Steap2, Fundc2, Shc4, Gnai3, Slc31a1, Arid5b, Rdh11,
Bmpr1b, C18ORF32, Rragb, Epha10, Fam241a, Ubn2, Tlr8, Ngb, Zbed4, Rlim, Tab3, Cln5, Gja5, Smyd3, Cnot6l, Csnk1g1, Arhgap30, Heg1, Nhs, Cmtm4, Map7d2, Mbtps2, Rnf170, Fgf12, Vps50,
Lgals8, Siae, Lmod3, Eea1, Klhl32, Heatr1, Col24a1, Nudt19, Clcn3, Hs3st1, Ddx3x, Vangl1, Inpp4b, Snx2, Kbtbd13, Coa7, Igsf1, Tuba1a, Apool, Usp47, Msr1, Auts2, Psmb8, Foxj3, Atf5,
Fa2h, D630045J12Rik, Sptssb, Pigw, Mafg, Sertad2, Natd1, Creb1, Ppme1, Myh10, Chm, Tnrc6c, Elovl6, Hsp90aa1, Grk3, Slc22a3, Tsr1, Phc3, Mid2, Iscu, Elovl7, Esm1, Tmem60, Slc35f1, Pkhd1,
Slc46a3, Dnai4, Cdk13, E2f7, Alcam, Slc25a11, Fnbp1l, Tmem232, Psd4, Lad1, Gabra6, C17ORF100, Myzap, Ly75, Ets2, Plag1, Pgr, Abhd17b, Pabir1, Trim7, Fzd4, Nup35, Itpripl2, Adamts19, Epg5,
USP6, Mrc1, Zcchc14, C9ORF66, Evi5, Ptbp3, Map4k5, Erc2, Lonp2, Dennd1a, Mkx, Tipin, Acox1, Ncam2, Cd2ap, Tyr, Tc2n, Pcdha8, Enpp1, Rbm33, Klk10, Mlf2, Yrdc, Syngr3, Setd5,
Rbck1, Slc39a9, Pank1, Cdca4, Gjd3, Ybx1, Zfp82, Ptgs2, Wdr7, DYNLT1, Mcu, C9orf72, Zfp24, Ankmy2, Clcn5, Gpr26, ZNF395, Rab21, Tmem11, Scrg1, Nrip1, Pfkfb2, Guca1a, Nkd1, Sys1,
Spred1, Hepacam, Fmn1, Pcdhb9, Cckbr, Ppm1a, Erg, Pcdha7, Dgcr8, Nacc2, Mapk6, Fam117b, Tfec, Arpp19, Asb7, Inpp4a, Ctsc, Sbno1, Slc1a4, Ank, Rnf44, Mrpl37, Dact1, Mob1b, Strbp,
Tmem237, Mcat, TP63, Alg10, Tmem202, Trat1, Mras, Bmpr2, Ecm2, Hoxa1, Vps4b, Foxg1, Slc5a12, PCDH11Y, Gpatch2l, Pou6f1, Plek, Rfx7, Xkr7, Ralyl, Krtap10-10, Gspt1, Ahctf1, Slitrk1, Ttc1,
Zfp629, Serinc5, Cdc25b, Kitl, Ndc1, C1qtnf7, Pals1, Cpt1a, Dcp2, Zfp704, Cttn, Dlc1, Suox, Slc41a1, Neto1, Wdr26, Bex1, Rbm22, Ing5, Klhl35, Klhl24, Slc13a3, Ubtf, Frmd6, Rab11a,
Tmem52b, Snai2, Gpatch8, Cfl2, Txndc5, Mstn, Zswim5, Cd200, Camsap1, Micu3, Ccr5, Ankrd49, Tmem183a, Cbln2, Trim13, Ylpm1, Zbtb7c, Cdc14a, Arl1, Zc3h12d, Eepd1, Ercc8, Aftph, Spast, Cd36,
Cops2, Sprn, Txnrd1, Hdac4, Phf20l1, Stau2, Tnfrsf19, Baz1b, Cc2d2b, Cdhr5, Vapb, Hook1, Matn2, Fkbp4, Epm2aip1, Wdr20, Cpd, Kpna6, Meis1, Slc16a9, Camkk2, Slain2, Nedd4, Trub1, Il33,
Trim9, Sparc, Unc45b, Ccnt2, Naa16, ZNF3, Rasd2, Hapln1, Snx21, Hoxd3, Def8, Ptprb, Txlna, Myef2, Masp2, Tent4a, Erap1, Hmgb3, Cycs, Apmap, Cptp, Tnfsf15, Necab1, Ing1, Dsg1a,
Siral2, Akt3, Aebp2, Nf1, Agpat4, Myf6, Zmym2, Ptch1, Slc35a4, Sirpa, Atp8b2, Tgm4, Ubash3b, Fam169a, Guca2b, Itpk1, Dele1, Rps6ka2, Zfp516, C21ORF91, Clybl, Ptprt, Tbc1d8b, Jph3, Prkcb,
Mrfap1, Colq, Txnl4a, Cst9, Pla2g12a, Uqcc1, C20ORF194, Ptpn14, Samd4, Btbd3, Zbtb24, Septin11, Pdha2, Hyou1, Mid1ip1, Pkia, Cwc22, Pgm2l1, Htr2a, Mep1a, Cdh26, Trak1, Fbxl3, Rbm12, Ptgdr,
Uqcr10, Agl, BTN2A1, Dok7, Egf, Zxdc, Med21, Ebf1, Mast4, Sgms2, Higd2a, Abca13, Ikzf4, Anks1b, Tasor, Dusp8, Ark2c, Psmf1, Lrp2bp, Ccdc3, Vsir, Desi2, Klhl15, Kdm3b, Ptprg,
Taf2, Mtmr10, Jade1, Snrk, Cdk5r1, Zscan30, Cntnap2, Arhgap19, Mdh1b, Celf2, Pdk3, Tars1, Slc22a20, Rbpj, Syt6, Fam149a, Mre11a, Pfkm, Mfap5, Suds3, Syncrip, Atad2, Minar1, Ubn1, ATP5J2-PTCD1,
Nfatc3, Cmtr2, Enkur, Rpap2, Xkr4, Rnf17, Gba1, Ttc4, Tspan12, Syn3, Sulf1, Zfp579, Nfx1, Cyfip2, Cyb5r4, Cnksr2, Pls3, Brwd3, Ccdc71l, Stard5, Abhd2, Pgap1, Kcnq5, Apbb2, Rap2b,
Wdr33, Sycp2, Helz2, Rcl1, Tchh, Elfn2, Gmeb2, Cd99l2, Sp7, Phox2b, Efna5, Depdc1a, Rad21, Ythdf1, Snx31, Kbtbd6, Ccdc125, Slamf8, ZNF189, Mob4, Colgalt2, Ube2v2, Tnks, Brwd1, Fam53b,
Ctif, Cmklr1, Irf2bpl, Atp8a1, Snrnp27, Elf1, Plcb3, Tmed9, Ndrg3, Gls, Fam131b, Gnl1, Tesk2, Trappc8, Kansl1l, Lhfpl2, Dpysl2, Tfdp2, Abcc4, Efnb1, Klf8, Rora, Fzd3, Paip1, Fam168a,
Comt, Zfp64, Ptgr3, Pcdh19, Cbfb, Coq10b, Unc119b, Fam184a, Slc22a15, Epb41l5, TMEM189-UBE2V1, Sh3bgrl3, Rasgrp3, Cdkn1a, Bhlhe22, Mfap3, Fam91a1, Atp6v1c1, C2ORF54, Tktl2, Smad5, Csnk1d, MFSD4B, Slc26a4, Abra,
Ifnk, Lysmd2, Ccdc141, PRR23B, Runx3, Sall1, Ccnd3, Plekhf2, Atg14, Rin2, Naa20, Ccdc142, Tgif2, Senp5, Scn2b, Cd109, Bub3, Larp1b, Setd6, Cntf, Pof1b, Pphln1, Cggbp1, DAZ3, Tmed5,
Pou2f1, Armc10, Tead1, Exph5, Cadm1, Ppp1r2, Spata46, Pmp2, Mrpl42, Fbxo32, Atxn1, Krt36, C2cd2, Ptcd1, Gpr107, Srpk2, Snx30, Kctd7, Greb1, Phf19, Otud6b, Zbtb22, Grip1, Sack1h, Usp6nl,
Zfp42, Atf7, Arpin, Dcaf8, Dop1a, Shisa6, Rcn2, Lrrtm3, Cdc50a, Rc3h1, Marcks, Paip2b, Dcaf7, Opa1, Galnt16, DAZ1, Frmd4a, C5ORF51, Rsbn1, Lcn2, Gdf11, Elovl1, Zc3h11a, Ntrk2, Scn9a,
Tpr, Nfam1, Bloc1s6, Ppfia2, Ticrr, Thsd4, Txndc16, Casc3, Mtmr12, Rsu1, Agps, Mical3, Slc18a1, Ifna6, Tbc1d22b, Pex19, Hycc2, Emb, Ifna10, Mlec, Ccdc34, Cacna1c, Atxn3, Nucks1, Ppp3ca,
Caprin1, Slc7a2, Slc5a3, ZNF764, Col5a2, Yes1, Dnal1, Arhgap31, Slc12a1, Acp5, Smarca5, Gpx7, Taco1, Lin7c, Klhl14, Purb, Lgalsl, Eef1a1, Dnajc10, Abl2, Ppara, Prpf4b, KIAA2026, Negr1, Lmcd1,
Pds5b, Adamts17, Amotl2, Pdcd4, Reg4, Insig1, Cog6, Prmt9, Tle1, Wtap, Ptpdc1, Phlpp2, Pold3, Arid2, Msantd3, Rnf141, Fam133b, FAM180B, Hcfc2, Cdr2, Ndufs5, Polr2m, Rdh14, Eps15, Kcna4,
Lrch2, Sdc3, KIAA1551, Cemip2, Esrrg, Pim2, Rubcn, C6ORF89, C7ORF25, Tor1aip2, Agpat5, Cramp1, Naga, Ptprd, Ddx6, Ankrd12, Rybp, Pcdha2, Stam, Vwc2, Itgav, Frem2, Rpia, Ccser2, Ice2,
Dnm3, ZNF831, Dok6, Myo5b, Ptp4a2, Rims2, Thsd7a, Hephl1, F2rl2, Neurod4, Susd5, Tgfb2, Plxnc1, Ankrd13c, Wdr36, Crebzf, B3galt2, Slc2a13, C3ORF38, Dhx57, Ddx1, Zbtb42, Aph1b, Kif1b, Ptger3,
Ap1s2, CXORF38, Gna13, Map3k21, Azi2, Tnf, Clec16a, Gclm, PIH1D3, Fxr1, Slc1a2, Grem2, Tmem184a, Asxl2, Rftn1, Hnrnph3, Pml, Stat1, Chrna4, Usp31, Cyb5b, Smim5, Mpped2, Iqcj, Fermt1,
Ankrd52, Farp1, Ak2, Hs6st3, Sntb2, Shisa2, Syap1, Afap1l2, Ankrd55, Synpr, Krt74, Ppef1, Dnajc9, Runx1, Pcdh15, Scai, Gps1, Ccdc117, Brcc3, Tmem263, Nefl, Api5, Etv1, Usp9x, Dpm1,
Dennd2d, Chl1, Tasp1, Lrrn1, Rprd2, Slc34a2, Lsm14a, Lrriq4, Arhgap32, Lrrc8b, Pop1, Tafa2, Zfp148, Dlgap2, Col19a1, Cimap3, Psma5, Shisa3, Mtmr2, Btn2a2, Fam20b, Eif4a2, Smad9, Lgmn, Brap,
Tgfa, Usp12, Atp2a2, Ormdl1, Atad2b, Rnf145, Cyria, Szt2, Ankrd50, Sh3rf1, Osbpl6, G3bp2, Nr5a2, Mrpl17, Spcs3, Abca5, Spata13, Tcf12, Ehbp1, Arid3b, Tbk1, Rabl3, Cdh6, Rrp15, Rimbp2,
Nek2, Slc72a1, Dock8, Cep41, Ankrd40, Arglu1, Amot, Kdm2a, Cebpg, Otp, Fbn1, Tnfaip8, Tmbim6, Synpo2, H2aj, Pcdha11, Dnaja4, Fubp3, Fnip2, Dcdc2a, Hoxc9, Csnk1g3, Emc1, Wee2, Sirt1,
Klhdc10, Mapk8ip3, Bcl2l11, Ubxn4, Pafah1b1, Sec14l1, Gnb4, Macroh2a1, Naa50, Terf2ip, Lrrtm1, Srsf9, Myo1c, Tnpo1, Rffl, Rnf126, Foxo4, Furin, Tet3, Nanp, Dnajc3, Naa15, Usp11, Wfdc6b, Alg9,
Mkln1, Rfc1, Socs4, Ufm1, Smad4, Sox6, Gng12, Slc16a1, Sh3kbp1, Prdm10, Dennd2b, Smco4, Tmem64, Phtf2, Mims1, Prepl, Dido1, Ldaf1, Sdc2, Stxbp5, Wdhd1, Cdip1, Gpbp1, C4ORF26, Stard9,
Trdn, Hgsnat, C1ORF56, Csnk2a2, Pcdhb16, Smc2, Fam53c, Scara3, Daam1, Kbtbd12, Aldh18a1, Csmd1, Selenoi, Glyr1, Fam110b, Osbpl1a, Bpnt1, Azin2, Ccdc88a, Cyp26a1, Rhobtb3, Ms4a1, Pcdh7, Wwc1, Kctd21,
Astn1, Amd1, Zdbf2, Nrbp2, Rab22a, Nr2c2, Fancd2, Sgip1, Gfra1, Rbm3, Tdrd6, Fech, Nmnat2, Rpl34, Sox11, Ivns1abp, Zbtb6, Slc20a1, Dcaf10, Kcnj15, Snx20, Il1f10, Mcl1, Eef2k, Mdm4,
Nlk, Zscan12, Paqr7, Pcdha1, Acbd3, Prickle1, Fnbp1, Slc17a4, Lmx1a, Pla2g2f, Cdh2, Rtl8b, Sp3, Klhl2, Xrn1, Ap3m2, Dnajc27, Cntn1, St8sia3, Snx10, Usp44, Jup, Spata4, Mthfd2l, Vsig1,
Pogz, Il6ra, C18ORF54, Eif5a2, Slc25a30, Wnt5a, Supt3, Dcun1d5, Tbc1d12, Aacs, Brpf3, Ankrd33b, Btbd7, Tpx2, Kidins220, Bcl11b, Gk, Max, Efcab14, Prkaa2, Pkp1, Sirt7, Zfp804a, Kcnma1, Capn5,
Nin, Pla2g4c, Grpr, Ccng1, C8ORF34, Foxo3, Cops8, Cfap97, Trpa1, Canx, Mal2, Ahnak, Dtwd2, Atad1, Lrrc8c, CCDC140, Rnf220, Ghr, Slc26a2, Synj2, WASHC2C, Tgif1, Or4n4, Pde4d, Zeb2,
Cgrrf1, Ccnd1, Trps1, Dna2, Bach2, Slc25a17, Mfsd8, Atg5, Mbl2, Kpna3, Pbx2, Galnt13, Slc36a3, Map7d3, OR12D3, Tshz2, Ero1a, Ccdc152, Rictor, Mycbp, Ldlrad4, Saraf, Prelp, Kank2, Shisa5,
Vma21, KIAA1147, Myb, Pik3c2b, Uqcrb, Pde5a, Gab2, Adam22, Fhdc1, Slc16a2, Tpmt, Phf21b, Frmd4b, Ears2, Pus7l, C3ORF52, Gstm4, Trim39, Hmmr, C7ORF57, Otof, Igf1, Calcrl, Foxp2, Chd9,
Rab18, Hpse, Cel, Nudt16, Sos2, Kdm7a, Epb41l2, Uhrf2, Errfi1, Sh3bgrl2, Bclaf1, Islr, Gpr158, Arrb1, C5ORF30, Gdap2, Paqr8, Mrpl22, Tmem106b, Cdk14, Rfwd3, Trim36, Med13, Samd12, Hnrnpa3,
Kif13b, Setd7, Bend4, Extl3, Slc30a8, Fbrsl1, Samd8, Shroom3, Kif5b, Hax1, Arnt2, Sec23b, Lamp2, Sox5, C10ORF105, Secisbp2l, Ankfy1, Map3k13, Gk5, Gpr153, Akap5, Nktr, Mpzl2, Ets1, Btbd9,
Tes, Bnc1, Srp19, Tgfbr1, Acvr1c, Zswim6, Bag5, Gxylt1, Kcnn3, Mrpl57, Cdyl2, Rps6ka6, Tppp, Ptprc, Tbc1d4, Faxc, Fmnl3, Tspan3, Pou2af3, Slc4a4, Tbc1d15, Igbp1, Tlcd4, Chd5, Zic1,
Pym1, Tmprss13, Rfesd, Tmem260, Rragd, Ccdc50, Asap2, Vapa, Prkca, Nt5c3, Vwa3a, Vgll2, Cfap77, Sgtb, Sack1d, Fmr1, Mipol1, Ccnyl1, Kif3c, Atxn1l, D5Ertd579e, Nusap1, Tram1, Krt10, Nwd2,
Rpe, Fam234b, Wnk3, Fbxo34, Tril, Flvcr2, Bcap29, Ndrg4, She, Susd2, Zfp711, Mocs3, Pik3r5, Clic5, Ahr, Rims1, Dip2a, Tyw3, Fam168b, Hp1bp3, Tspyl1, Ncmap, Inka2, Dynlt3, Tent5c,
Thrb, Cpap, Mybphl, Ppp3cb, Tle4, Jmy, Nolc1, Riox2, Ifit1, Cog5, Cldn2, LIMS4, Dennd10, Tmem47, Antxr2, Bbx, Apc, Acer3, Elp2, Slc30a2, Ikzf2, Cux1, Rapgef5, Sos1, Sptb,
Cldn22, Selenoh, Nat1, Csrnp3, Pim1, Hint3, Ndufa10, C16ORF52, Pex26, Ereg, Mecp2, Pclo, Srsf1, Chst15, Pdik1l, Ascc3, Pura, Itk, Slc25a34, Gigyf1, KIAA0754, Nova1, Cnp, Adcyap1, Fndc3a,
Nsd2, Pot1a, Adcy3, Nap1l3, Pcdhac1, Gcnt1, Sh3tc2, Ankrd34b, Plrg1, Ppargc1b, Pcdha9, Zfp365, Trim66, Hmgn3, B3galt6, Ilf3, Slc1a3, Spart, Ncapg, Papss2, Fam222b, Noxred1, Plcb1, Lrrc8e, Pou4f2,
Med12l, Med7, Proser2, Tnfsf10, Tcf4, Ubxn7, Ncbp2, Dhcr24, Rap2a, Mtcl3, Lrig3, Arhgap23, Prkd3, Atp10d, Mafb, Vav3, Ptar1, Atp6v0e2, Acvr2b, Pttg1ip, Kcnj10, Pls1, Fam162b, Ltn1, Slc22a23,
Dnajc24, Klhl42, Onecut2, Abhd13, Stxbp5l, Myot, Cd47, Gmfb, Shroom2, Usp24, Sack1f, Klhl23, Gata4, Galnt2, Rcan3, Atp6v0a2, Zfp280d, Aig1, Dis3l, Cep170, Smim15, Zfp346, Mob3b, Masp1, Slc36a1,
Phip, Rasal2, Zbtb41, NT5C1B-RDH14, Rab27b, Brip1, Srgap2, Krtap5-5, Stx7, Aida, Neo1, Lyrm1, Muc13, Ndst2, Fhip2a, Rufy3, Foxn2, Dtna, Mapk1, Prdm16, Kbtbd8, Trerf1, Lamc2, Marchf1, Tcea1,
Shisa9, Tmem39b, Impact, Lin28b, Frs2, Gprc5b, CT45A1, Phf20, Nubpl, Col6a1, Aff4, Mgst3, Piga, Qser1, Snx16, Otor, ZNF469, Zfand5, Il2ra, Sdhd, Zfp652, Tmem221, Thap6, Cert1, Dis3,
Hmces, Sar1a, Zfp518b, Zfr, Hoxd10, Gorab, Sec11a, Nat8l, Chp2, Npepps, Yod1, Mier3, Bcl10, Ddit4l, Rbm4, Bcl7a, Tspan14, Galc, Tardbp, Unc5a, Sptlc2, Tmem200a, Inhbb, Dars1, Slc16a14,
Pcdha12, Ivd, Lin54, ARPC4-TTLL3, Tbck, Glg1, Tenm4, Far2, Ube2e1, ZNF197, Gga2, Dyrk2, Lrrc58, Zcchc2, Vcpip1, Cul5, Rap1gap2, Ddx5, Lpp, Ube2v1, KIF4A, Reep1, Ptgs1, Pabir2, Anapc16,
Fbxl20, Pcdha5, Chmp2b, Utp18, Fgfr1op2, Malt1, Stmnd1, Gsg1l, Slc24a2, Sema3a, Eps8l3, Arrdc3, Tapt1, Rag2, Tmem169, Prpf40a, Adcy1, Vps13a, Bbs1, Cmip, Noct, Erbb4, Lrrc32, Srcin1, Eny2,
Syt1, Macf1, 1700024G13Rik, Zswim7, Ddx4, Gabpa, Sprtn, Cyrib, Extl2, Btla, Lox, Tmem215

Set: mmu-miR-499
